Organism: Xenopus laevis
Source: Alliance of Genome Resources disease annotations
Evidence codes: IEA electronic annotation

Associated genes (2):
- zfpm2.L (zinc finger protein, FOG family member 2 L homeolog): implicated via orthology, IEA based on ZFPM2 (Hsa)
- zfpm2.S (zinc finger protein, FOG family member 2 S homeolog): implicated via orthology, IEA based on ZFPM2 (Hsa)

Disease: 46,XY sex reversal 9
A 46 XY sex reversal characterized by an XY karyotype, phenotypically female genitalia and failure to develop secondary sexual characteristics at puberty including menstruation that has material basis in heterozygous mutation in the ZFPM2 gene on chromosome 8q23.1.
Identifier: DOID:0111770
Synonyms: 46,XY sex reversal, ZFPM2-related; SRXY9
Parent terms: is a autosomal dominant disease; is a 46,XY complete gonadal dysgenesis
